GO term: transcription factor TFIIF complex
Species: Mus musculus
Database: Gene Ontology annotations
Description: A general transcription initiation factor which in humans consists of a heterodimer of an alpha and a beta subunit. Helps recruit RNA polymerase II to the initiation complex and promotes translation elongation.
Identifier: GO:0005674
Parent terms: is a RNA polymerase II transcription regulator complex; part of RNA polymerase II, holoenzyme
Aspect: cellular component
Evidence codes: IBA biological aspect of ancestor; IEA electronic annotation; ISO sequence orthology

Genes annotated directly (2):
- Gtf2f1 (general transcription factor IIF, polypeptide 1): part of, IBA; IEA; ISO
- Gtf2f2 (general transcription factor IIF, polypeptide 2): part of, IEA; IBA; ISO
